positive regulation of platelet-derived growth factor receptor-beta signaling pathway
Sus scrofa, Gene Ontology annotations

Any process that activates or increases the frequency, rate or extent of platelet-derived growth factor receptor-beta signaling pathway.

Identifier: GO:2000588
Synonyms: positive regulation of betaPDGF receptor signaling pathway; positive regulation of PDGF receptor-beta signaling pathway; positive regulation of PDGFR-beta signaling pathway; positive regulation of platelet-derived growth factor receptor-beta signalling pathway
Parent terms: is a positive regulation of platelet-derived growth factor receptor signaling pathway; is a regulation of platelet-derived growth factor receptor-beta signaling pathway
Regulates: positively regulates platelet-derived growth factor receptor-beta signaling pathway
Aspect: biological process
Evidence codes: IBA biological aspect of ancestor; IEA electronic annotation

Genes annotated directly (2):
- HIP1 (huntingtin interacting protein 1): involved in, IBA; IEA
- HIP1R (huntingtin interacting protein 1 related): involved in, IBA; IEA
